EMPHYSEMA IMAGING PHENOTYPES
Homo sapiens, Enrichr library GWAS Catalog 2025

Set type: genes mapped to variants associated with a trait
Resource: https://www.ebi.ac.uk/gwas

Genes (32):
- AGER (advanced glycosylation end-product specific receptor)
- ANKRD12 (ankyrin repeat domain 12)
- ARL15 (ARF like GTPase 15)
- CHRNA3 (cholinergic receptor nicotinic alpha 3 subunit)
- CHRNA4 (cholinergic receptor nicotinic alpha 4 subunit)
- CHRNA5 (cholinergic receptor nicotinic alpha 5 subunit)
- CSMD1 (CUB and Sushi multiple domains 1)
- DLC1 (DLC1 Rho GTPase activating protein)
- DNAH5 (dynein axonemal heavy chain 5)
- ERCC4 (ERCC excision repair 4, endonuclease catalytic subunit)
- GRIK2 (glutamate ionotropic receptor kainate type subunit 2)
- HHIP (hedgehog interacting protein)
- HLA-DQB1 (major histocompatibility complex, class II, DQ beta 1)
- HYKK (hydroxylysine kinase)
- KIF16B (kinesin family member 16B)
- LRATD1 (LRAT domain containing 1)
- LSAMP (limbic system associated membrane protein)
- MBL2 (mannose binding lectin 2)
- MIA (MIA SH3 domain containing)
- MMP12 (matrix metallopeptidase 12)
- NRG1 (neuregulin 1)
- OR8B3 (olfactory receptor family 8 subfamily B member 3)
- PCK1 (phosphoenolpyruvate carboxykinase 1)
- PRRX1 (paired related homeobox 1)
- RAB4B (RAB4B, member RAS oncogene family)
- SERPINA10 (serpin family A member 10)
- TGFB2 (transforming growth factor beta 2)
- TRPC3 (transient receptor potential cation channel subfamily C member 3)
- TUNAR (transmembrane neural differentiation associated intracellular calcium regulator)
- UNC13C (unc-13 homolog C)
- XCL2 (X-C motif chemokine ligand 2)
- ZNF462 (zinc finger protein 462)
